microRNA set: GO0006349 regulation of gene expression by genetic imprinting
Species: Homo sapiens
Database: miEAA, miRWalk GO mature

microRNAs (51):
hsa-let-7a-5p, hsa-let-7b-5p, hsa-let-7c-5p, hsa-miR-101-3p, hsa-miR-10b-5p, hsa-miR-122-5p, hsa-miR-1229-3p, hsa-miR-124-3p, hsa-miR-125b-5p, hsa-miR-133a-3p, hsa-miR-138-5p, hsa-miR-143-3p, hsa-miR-148a-3p, hsa-miR-148b-3p, hsa-miR-149-5p, hsa-miR-150-5p, hsa-miR-155-5p, hsa-miR-18a-3p, hsa-miR-192-5p, hsa-miR-193b-3p, hsa-miR-194-5p, hsa-miR-195-5p, hsa-miR-199a-3p, hsa-miR-199a-5p, hsa-miR-19a-3p,
hsa-miR-212-3p, hsa-miR-215-5p, hsa-miR-24-3p, hsa-miR-26a-5p, hsa-miR-26b-5p, hsa-miR-29a-3p, hsa-miR-29b-3p, hsa-miR-29c-3p, hsa-miR-30b-5p, hsa-miR-30c-5p, hsa-miR-331-3p, hsa-miR-335-5p, hsa-miR-369-5p, hsa-miR-373-3p, hsa-miR-375-3p, hsa-miR-425-3p, hsa-miR-425-5p, hsa-miR-484, hsa-miR-615-3p, hsa-miR-615-5p, hsa-miR-744-5p, hsa-miR-802, hsa-miR-877-3p, hsa-miR-877-5p, hsa-miR-92a-3p,
hsa-miR-93-5p
